# arthrogryposis, renal dysfunction, and cholestasis 1

Organism: Homo sapiens
Source: Alliance of Genome Resources disease annotations
Evidence codes: IAGP association of genotype and phenotype

An arthrogryposis, renal dysfunction, and cholestasis that has material basis in homozygous or compound heterozygous mutation in VPS33B on 15q26.1.

Associated genes (1):
- VPS33B (VPS33B late endosome and lysosome associated): implicated, IAGP

Identifier: DOID:0111353
Synonyms: ARCS1; biliary malformation with renal tubular insufficiency; cholestatic jaundice and renal tubular insufficiency; Lutz-Richner-Landolt syndrome; renal tubular insufficiency, cholestatic jaundice, and multiple congenital anomalies
Parent terms: is a ARC syndrome; is a Jaundice; is a Multiple Abnormalities
